PBD
Homo sapiens, Enrichr library Pfam Domains 2019

Set type: genes whose proteins contain a domain or belong to a family
Resource: https://pfam.xfam.org/

Genes (14):
PAK2, CDC42EP3, CDC42EP2, PAK5, CDC42EP1, CDC42EP4, PAK3, CDC42SE2, CDC42EP5, PAK1, WAS, WASL, PAK4, PAK6
